# regulation of TORC1 signaling

Organism: Saccharomyces cerevisiae S288C
Source: Gene Ontology annotations
Aspect: biological process
Evidence codes: IDA direct assay; IEA electronic annotation; IGI genetic interaction; IMP mutant phenotype; IPI physical interaction

Any process that modulates the frequency, rate or extent of TORC1 signaling.

Genes annotated directly (16):
- NPR3 (Npr3p): involved in, IDA PMID:25073740
- RTS3 (Rts3p): involved in, IDA PMID:41748572
- RTC1 (Rtc1p): involved in, IDA PMID:25073740
- TAP42 (Tap42p): acts upstream of or within, IGI with TPD3 PMID:10329624; IGI with CDC55 PMID:10329624; IMP PMID:10604478; IMP PMID:12820961; 1 more
- CDC60 (leucine--tRNA ligase CDC60): involved in, IMP PMID:22424774; IPI with GTR1 PMID:22424774
- NPR2 (nitrogen permease regulating protein NPR2): involved in, IDA PMID:25073740
- SEC13 (GTPase-activating protein SEC13): involved in, IDA PMID:25073740
- SIT4 (type 2A-related serine/threonine-protein phosphatase SIT4): acts upstream of or within, IMP PMID:10604478; IMP PMID:12820961 | involved in, IEA
- IML1 (GTPase-activating protein IML1): involved in, IDA PMID:25073740
- VPS501 (sorting nexin family protein): involved in, IMP PMID:35098628
- SEA4 (Sea4p): involved in, IDA PMID:25073740
- PPH21 (phosphoprotein phosphatase 2A catalytic subunit PPH21): acts upstream of or within, IGI with PPH22, PPH3 PMID:12820961 | involved in, IEA
- PPH22 (phosphoprotein phosphatase 2A catalytic subunit PPH22): acts upstream of or within, IGI with PPH21, PPH3 PMID:12820961 | involved in, IEA
- SEH1 (Seh1p): involved in, IDA PMID:25073740
- MTC5 (Mtc5p): involved in, IDA PMID:25073740
- PPH3 (phosphoprotein phosphatase PP4 catalytic subunit PPH3): acts upstream of or within, IGI with PPH21, PPH22 PMID:12820961 | involved in, IEA

Complexes and other annotated entities (1):
- SEA complex: involved in, IDA PMID:25073740

Further genes annotated to more specific terms (15):
AIT1 GTR1 GTR2 HSF1 LST4 LST7 PBP1 PIB2 PMA1 PSR1 PSR2 RHB1 TIP41 VAM6 WHI2

Identifier: GO:1903432
Synonyms: regulation of TORC1 signal transduction
Parent terms: is a regulation of TOR signaling
Regulates: regulates TORC1 signaling
Child terms with annotated genes: negative regulation of TORC1 signaling (10); positive regulation of TORC1 signaling (13)
